Organism: Mus musculus
Source: miEAA, miRPathDB GO Biological process mature

microRNAs (2):
- mmu-miR-133a-3p
- mmu-miR-133b-3p

microRNA set: determination of left/right symmetry
